Relations of Homo sapiens STARD10 in curated interaction databases, through Pathway Commons

STARD10 interacts with AGR2 (BioGRID) [PMID 30575818]; AHCY (IntAct) [PMID 28877994]; APP (BioGRID) [PMID 21832049]; BAG1 (BioGRID) [PMID 34428256]; CASK (HPRD) [PMID 12040031]; CTTN (IntAct) [PMID 28877994]; EFHD2 (BioGRID) [PMID 35831314]; ERAP1 (BioGRID) [PMID 35831314]; GOT1 (BioGRID) [PMID 33961781]; GRB2 (BioGRID) [PMID 21706016]; HNF4A (BIND) [PMID 14988562]; HNRNPL (BioGRID) [PMID 28611215]; MINK1 (HPRD) [PMID 15032605]; NAPA (IntAct) [PMID 28877994]; NAPG (IntAct) [PMID 28877994]; PHGDH (IntAct) [PMID 28877994]; PLEKHA7 (IntAct) [PMID 28877994]; PRMT6 (IntAct/BioGRID) [PMID 23455924]; RPN1 (IntAct) [PMID 28877994]; RPRD1B (IntAct) [PMID 28877994]; RPSA (IntAct) [PMID 28877994]; RRBP1 (IntAct) [PMID 28877994]; RSPRY1 (IntAct) [PMID 28877994]; SAFB (IntAct) [PMID 28877994]; SDC4 (IntAct) [PMID 28877994].
STARD10 interacts with SEC13 (IntAct) [PMID 28877994]; SEC23A (IntAct) [PMID 28877994]; SEC23B (IntAct) [PMID 28877994]; SEC24C (IntAct) [PMID 28877994]; SEH1L (IntAct) [PMID 28877994]; SEMA7A (IntAct) [PMID 28877994]; SEPHS1 (IntAct) [PMID 28877994]; SEPTIN2 (IntAct) [PMID 28877994]; SEPTIN7 (IntAct) [PMID 28877994]; SERPINH1 (IntAct) [PMID 28877994]; SET (IntAct) [PMID 28877994]; SETD1A (IntAct) [PMID 28877994]; SF1 (IntAct) [PMID 28877994]; SFPQ (IntAct) [PMID 28877994]; SGF29 (IntAct) [PMID 28877994]; SGTA (IntAct) [PMID 28877994]; SH3GL1 (IntAct) [PMID 28877994]; SH3KBP1 (IntAct) [PMID 28877994]; SHKBP1 (IntAct) [PMID 28877994]; SIPA1L3 (IntAct) [PMID 28877994]; SLBP (IntAct) [PMID 28877994]; SMN1 (IntAct) [PMID 28877994]; SMN2 (IntAct) [PMID 28877994]; SMTN (IntAct) [PMID 28877994]; SNRNP70 (IntAct) [PMID 28877994].
STARD10 interacts with SNW1 (IntAct) [PMID 28877994]; SNX9 (IntAct) [PMID 28877994]; SORBS1 (IntAct) [PMID 28877994]; SORBS2 (IntAct) [PMID 28877994]; SPINT1 (IntAct) [PMID 28877994]; SPTAN1 (IntAct) [PMID 28877994]; SPTBN1 (IntAct) [PMID 28877994]; SQSTM1 (IntAct) [PMID 28877994]; SRC (IntAct) [PMID 28877994]; SRRM2 (IntAct) [PMID 28877994]; SRRT (IntAct) [PMID 28877994]; SSR1 (IntAct) [PMID 28877994]; STOML2 (IntAct) [PMID 28877994]; STON2 (IntAct) [PMID 28877994]; TP53 (IntAct/BioGRID) [PMID 27229929]; ZRANB1 (BioGRID) [PMID 35944360].